Structure: CEPshDL
Species: Caenorhabditis elegans
Database: WormBase anatomy annotations
Description: Cephalic sheath, sheet-like processes envelop meuropil of the ring and part of ventral ganglion
Identifier: WBbt:0004929
Parent terms: is a embryonic cell; is a cephalic sheath cell; part of anterior ganglion (post); part of cephalic sensillum dorsal left

Genes expressed here (19):
- kcc-3 (Amino acid permease;Potassium/chloride cotransporter 3): enriched, WBPaper00056619; WBPaper00061340; WBPaper00061651; 1 more
- nhr-57 (Nuclear hormone receptor family member nhr-57): WBPaper00003754
- gst-21 (glutathione transferase): enriched, WBPaper00056619; WBPaper00061340; WBPaper00061651; 1 more
- hlh-17 (Helix-loop-helix protein 17): WBPaper00026651; WBPaper00031917 | enriched, WBPaper00056619; WBPaper00061651; WBPaper00065841
- nex-3 (Annexin): enriched, WBPaper00056619; WBPaper00061340; WBPaper00061651; 1 more
- add-2 (Adducin-related protein 2;Class II aldolase/adducin N-terminal domain-containing protein): enriched, WBPaper00056619; WBPaper00061340; WBPaper00061651; 1 more
- sng-1 (Synaptogyrin homolog 1): WBPaper00039786
- prkl-1 (LIM zinc-binding domain-containing protein): enriched, WBPaper00065841 | uncertain, WBPaper00044287
- nas-11 (Zinc metalloproteinase nas-11): WBPaper00035910
- inx-5 (Innexin-5): WBPaper00034741 | enriched, WBPaper00061340
- aqp-7 (Aquaporin-9): enriched, WBPaper00056619; WBPaper00061340; WBPaper00061651; 1 more
- inx-3 (Innexin-3): WBPaper00034741
- ptr-10 (SSD domain-containing protein): WBPaper00031917 | enriched, WBPaper00061340
- K09G1.1 (MARVEL domain-containing protein): enriched, WBPaper00056619; WBPaper00061340; WBPaper00061651; 1 more
- F31D5.2 (UNC93-like protein MFSD11): enriched, WBPaper00056619; WBPaper00061340; WBPaper00061651; 1 more
- glt-1 (Excitatory amino acid transporter): WBPaper00056619 | enriched, WBPaper00056619; WBPaper00061651; WBPaper00065841
- inx-11 (Innexin;Innexin-11): WBPaper00034741 | enriched, WBPaper00061340; WBPaper00065841
- ntfc-1 (Cytosolic purine 5'-nucleotidase): enriched, WBPaper00056619; WBPaper00061651
- inx-13 (Innexin): WBPaper00034741 | enriched, WBPaper00061651; WBPaper00065841

Genes expressed here: enriched, WBPaper00056619 (401):
abhd-5.2, abt-4, ace-2, acl-12, acr-2, acr-21, acs-22, acs-4, acy-1, acy-2, adr-1, aip-1, aman-2, ant-1.2, apb-3, apm-3, apt-9, ari-1.4, arrd-17, arrd-26, arrd-7, asp-4, asp-7, asp-8, atf-2,
atg-4.1, B0244.15, bltp-3B, bra-1, C02B8.6, C03H12.1, C05E11.3, C07A4.3, C09E8.1, C09F5.3, C10C5.4, C14B1.3, C18B2.4, C18D4.4, C23H4.6, C32H11.3, C33G3.6, C40A11.3, C40A11.4, C40A11.6, C44B12.6, C47G2.4, C49C3.9, C49G7.10, C49G7.12,
C49G7.7, C52B9.8, C53C11.5, C53D5.5, C53D6.6, C56A3.4, C56G2.15, cav-1, cav-2, ccb-1, cdc-5L, cdf-1, cdk-11.1, cdk-4, cdk-8, cec-1, ceh-44, ceh-6, cel-1, cept-1, cest-26, cest-32, cest-8, cgef-1, cic-1,
cids-2, citk-1, citk-2, clc-1, clec-162, clip-1, cng-3, cpd-2, cpr-3, crml-1, ctf-8, cyb-1, cyn-8, daf-16, decr-1.3, dgn-1, dhc-1, dhhc-9, dhs-22, dhs-26, dli-1, dsh-1, ecps-1, egl-19, elks-1,
elo-7, elt-3, eng-1, eor-1, ephx-1, erm-1, evl-18, exc-6, F09G2.8, F10E7.9, F11C1.7, F13A7.11, F13B12.6, F26E4.3, F26F4.8, F35C11.2, F35C11.3, F38E9.1, F44E5.4, F44E5.5, F47D12.3, F54D1.6, F54E4.4, F57B9.3, faah-1,
fath-1, fipp-1, flap-1, fndc-1, fos-1, frm-10, fut-8, gab-1, gck-1, gcp-2.2, ggtb-1, gid-1, glb-16, glb-32, gls-1, gly-2, gnrr-2, gogo-1, golg-2, gpa-10, gpa-2, grp-1, gst-16, gst-22, gst-6,
gst-9, H27A22.1, H40L08.1, ham-1, ham-3, hcp-6, hil-6, him-1, hlh-32, hmg-1.2, hsp-25, hsp-4, hsp-70, hst-2, hum-2, hum-5, ifa-4, ifc-2, igcm-3, ina-1, ipla-1, ipla-2, ire-1, itr-1, itx-1,
jac-1, jkk-1, K01A12.3, K07C11.7, K08D8.4, K08D8.6, K08E4.2, K08F9.3, K09D9.1, kap-1, kcnl-1, kdin-1, kin-18, knl-2, kola-1, lec-10, lec-11, lec-12, lec-3, lec-8, lec-9, let-502, let-607, lgc-31, lgc-36,
lgc-38, lin-11, lin-2, lpd-3, lron-11, lron-5, lrp-2, M02B1.3, mab-20, mau-8, max-1, mbd-2, mbl-1, mbr-1, mec-6, memb-2, metl-9, mix-1, mlc-7, mrck-1, mrp-1, nas-39, ncap-1, ncbp-1, ncs-6,
ndx-8, nfyc-1, nhr-104, nhr-110, nhr-115, nhr-117, nhr-178, nhr-183, nhr-203, nhr-207, nhr-208, nhr-210, nhr-228, nhr-231, nhr-232, nhr-275, nhr-47, nhr-56, nhr-95, nlr-1, nmgp-1, nrfl-1, obr-1, odd-2, oga-1,
otpl-3, pacs-1, paic-1, panl-2, paqr-1, pcdr-1, pde-3, pdzd-8, pho-12, pif-1, pigk-1, pigm-1, pin-2, plc-1, plc-2, plp-2, pold-2, pptr-2, psme-4, ptb-1, ptd-2, ptp-3, pup-3, R03H10.6, R12C12.6,
rabr-1, rabr-2, ral-1, rap-1, rfl-1, rgef-1, rgs-1, rgs-5, rhgf-1, ric-19, rilp-1, rod-1, rom-1, rpa-4, rpn-11, rpn-2, rpt-1, rrc-1, rsf-1, rskd-1, rund-1, sad-1, scd-2, sel-10, seld-1,
sike-1, sir-2.1, skr-21, slo-2, snf-11, snpc-1.1, snpn-1, snx-27, sorf-1, spc-1, srdf-2.2, srdf-3, stau-1, sti-1, stim-1, such-1, suf-1, swsn-4, swsn-9, T02C1.2, T04F3.4, T05C12.1, T07D3.4, T07D3.5, T09B9.4,
T14B4.3, T19D12.4, T23G11.4, taf-5, tag-115, tag-180, tag-191, tag-343, tank-1, tat-5, tbc-16, tbc-18, tbc-2, tbc-6, tent-5, tes-1, tex-2, tgs-1, tig-2, tmed-13, tpra-1, trpl-2, ttll-5, ttyh-1, twf-2,
twk-13, twk-29, twk-3, ubh-1, uggt-1, unc-116, unc-16, unc-2, unc-3, unc-36, unc-4, unc-44, unc-54, unc-71, unc-84, use-1, vab-10, vab-15, valv-1, ver-3, viro-2, vps-18, vps-45, W04B5.3, W04C9.5,
W08E3.4, xbp-1, Y110A7A.9, Y119C1B.3, Y18H1A.11, Y24D9B.1, Y34B4A.2, Y34B4A.4, Y37F4.6, Y39A3A.3, Y39E4B.5, Y42A5A.1, Y47G6A.5, Y51H4A.13, Y57G11C.22, Y71H2AM.6, Y73B3A.3, Y73F8A.5, ZC239.3, ZC239.4, ZC328.3, ZC373.5, zig-1, ZK973.11, ztf-11,
zwl-1

Genes expressed here: enriched, WBPaper00056619; WBPaper00061651; WBPaper00065841 (7):
cka-1, fdgt-1, gst-12, H14N18.4, irk-3, T05A1.5, vha-5

Genes expressed here: enriched, WBPaper00056619; WBPaper00061340 (11):
djr-1.2, igcm-4, hgap-2, F21D5.9, plx-2, clr-1, vang-1, fmi-1, gmeb-3, snf-1, T19C3.4

Genes expressed here: enriched, WBPaper00056619; WBPaper00065841 (9):
- R10F2.6 (Tyrosine-protein phosphatase domain-containing protein)
- irx-1 (Putative iroquois-class homeodomain protein irx-1)
- mocs-1 (Molybdenum cofactor sulfurase)
- vps-41 (Vacuolar protein sorting-associated protein 41 homolog)
- rsef-1 (Ras and EF-hand domain-containing protein homolog)
- gst-44 (Glutathione S-transferase omega)
- hlh-31 (BHLH domain-containing protein)
- glct-6 (Galactosylgalactosylxylosylprotein 3-beta-glucuronosyltransferase)
- gad-3 (putative aldehyde oxidase gad-3)

Genes expressed here: enriched, WBPaper00056619; WBPaper00061340; WBPaper00061651 (4):
F59F5.7, ifb-1, bug-1, let-4

Genes expressed here: enriched, WBPaper00056619; WBPaper00061340; WBPaper00065841 (4):
- abts-4 (Anion exchange protein)
- C08G9.2 (uncharacterized protein)
- lipl-6 (Partial AB-hydrolase lipase domain-containing protein)
- nas-13 (Zinc metalloproteinase nas-13)

Genes expressed here: enriched, WBPaper00061340 (216):
ced-6, R09A8.5, T07F12.1, vab-9, ceh-30, C11E4.6, T02E9.6, M05B5.3, F28F9.3, clc-8, R11G1.2, fut-6, mlt-7, dis-3, chdp-1, sax-7, hhat-2, ltd-1, nhr-58, F54E4.3, col-177, F16F9.4, kxd-1, Y37E11B.2, Y57G11C.31,
Y71F9AL.8, T04G9.4, hot-4, fmo-4, zmp-5, F49C5.12, C05D9.4, W04A8.4, srx-76, col-61, C27B7.9, D2030.12, F55G1.15, cnx-1, K02E10.6, srg-22, F11E6.8, W03G11.4, wrk-1, srlf-31, F46C3.2, C23H3.2, aat-3, hot-6, gcy-22,
F32D8.3, gln-6, ZC84.7, T10B5.10, dyf-4, F13H10.6, riok-1, Y37A1A.4, phlp-2, acy-3, M117.1, W02B3.7, C01B10.11, drn-1, C09F12.2, sul-3, his-48, M176.5, lim-7, T23B3.2, mab-21, C30F12.5, C06E4.2, swah-1, ddo-3,
R05G6.10, Y40A1A.3, hrg-1, T03D8.6, F52C9.5, frl-1, clec-266, uig-1, F31A3.5, T19C4.5, T04C12.8, F55D12.1, gldi-7, C13F10.6, mab-31, soap-1, C10E2.2, ZK896.1, unc-83, nrf-6, F34H10.3, his-66, hsp-43, Y37D8A.3, blmp-1,
gpx-5, klc-1, vab-1, sel-7, F15B9.6, rme-8, F56H11.2, lron-14, txt-3, exc-7, Y110A2AL.4, tsp-9, rin-1, egg-6, F48C5.2, ceh-31, pbo-5, sru-27, F13G3.7, C04C11.1, sel-2, C01F1.5, rig-4, ZC412.10, C11H1.7,
cutl-24, Y71F9B.13, T10C6.10, C06A6.7, F53B3.3, perm-5, F18C5.10, mboa-1, cutl-28, ZK896.5, tth-1, hum-10, Y71G10AR.4, T10B10.8, nhr-23, fbxo-11.2, bed-3, D2096.10, trpa-2, fbxb-101, C13F10.5, Y49E10.10, cbd-1, F35D2.3, npr-36,
F13E9.11, lin-24, grl-1, cdh-3, nhr-180, obr-2, famk-1, nas-12, nssp-16, nhr-221, T23F2.3, clec-65, eak-6, htp-3, magu-2, fmo-2, atf-8, syx-2, F10G8.2, sma-3, nhr-55, clc-5, cpr-5, C29E4.9, ZK546.2,
unc-62, zfh-2, Y50D4A.10, srd-54, gnrr-6, nmrk-1, egl-38, K12H6.7, C11H1.9, ceh-18, Y51H7C.12, Y65B4BL.3, cepr-104.2, dhs-27, rgs-7, fmil-1, Y22D7AL.6, F08G12.11, zig-8, T05H4.11, T28F12.1, lgl-1, F21G4.1, T15B12.1, ZK512.10,
srx-42, C15F1.2, dap-1, che-14, K02G10.5, pac-1, lfi-1, T01D3.3, C09F5.1, Y80D3A.8, cima-1, mup-4, fox-1, F53E4.2, scly-1, T09B9.1

Genes expressed here: enriched, WBPaper00061340; WBPaper00061651 (19):
- aqp-2 (Aquaporin-9)
- T13C2.2 (uncharacterized protein)
- lpr-4 (Lipocalin domain-containing protein)
- pugs-4 (C6 domain-containing protein)
- M03E7.2 (uncharacterized protein)
- nkb-3 (Sodium/potassium-transporting ATPase subunit beta;putative sodium/potassium-transporting ATPase subunit beta-3)
- W09G12.10 (uncharacterized protein)
- C26B9.3 (uncharacterized protein)
- W06A11.1 (Protein quiver)
- mltn-13 (MLt-TeN (mlt-10) related)
- mam-8 (MAM domain-containing protein)
- lpr-6 (LiPocalin-Related protein)
- C07E3.8 (DUF223 domain-containing protein)
- ugt-50 (Putative UDP-glucuronosyltransferase ugt-50;UDP-glucuronosyltransferase;glucuronosyltransferase)
- aff-1 (Cell fusion protein aff-1)
- hhat-1 (Protein-cysteine N-palmitoyltransferase HHAT)
- lpr-3 (Lipocalin domain-containing protein)
- hil-7 (Histone H1)
- T19D12.6 (Laminin G domain-containing protein)

Genes expressed here: enriched, WBPaper00061340; WBPaper00061651; WBPaper00065841 (23):
- ctsa-3.2 (Serine carboxypeptidase ctsa-3.2)
- dbd-14 (DB domain-containing protein)
- F32A5.4 (uncharacterized protein)
- F38B2.4 (Adenylate kinase isoenzyme 1)
- F40H3.3 (uncharacterized protein)
- glb-1 (Globin-like protein)
- gst-10 (Glutathione S-transferase P 10;glutathione transferase)
- H05C05.4 (DUF2650 domain-containing protein)
- ifa-1 (Intermediate filament protein A;Intermediate filament protein ifa-1)
- inx-12 (Innexin-12)
- K09F5.6 (Protein tincar)
- lact-1 (Beta-lactamase-related domain-containing protein)
- lact-2 (Beta-lactamase domain-containing protein 2)
- lgc-27 (Neurotransmitter-gated ion-channel ligand-binding domain-containing protein)
- lpr-1 (Lipocalin domain-containing protein;Lipocln_cytosolic_FA-bd_dom domain-containing protein)
- pqn-35 (Prion-like-(Q/N-rich) domain-bearing protein 25)
- pros-1 (Homeobox protein prospero homolog 1)
- R08A2.5 (START domain-containing protein)
- T01C8.2 (PHB domain-containing protein)
- T04C12.11 (LITAF domain-containing protein)
- ttr-31 (Transthyretin-like family protein)
- ttr-43 (Transthyretin-like family protein)
- Y32G9B.1 (DUF148 domain-containing protein;Ntox28 domain-containing protein;STI1 domain-containing protein)

Genes expressed here: enriched, WBPaper00061340; WBPaper00065841 (13):
- cutl-21 (ZP domain-containing protein)
- F46G11.2 (uncharacterized protein)
- clc-2 (Clc-like protein 2)
- gst-35 (glutathione transferase)
- let-653 (Protein let-653)
- Y46H3C.7 (uncharacterized protein)
- K12G11.6 (BPTI/Kunitz inhibitor domain-containing protein)
- ptr-15 (SSD domain-containing protein)
- rdy-2 (MARVEL domain-containing protein)
- nsy-4 (Clc-like protein)
- pqn-83 (CX domain-containing protein)
- F44D12.6 (CDI domain-containing protein)
- C07A9.12 (CX domain-containing protein)

Genes expressed here: enriched, WBPaper00061651 (30):
- aldo-2 (Fructose-bisphosphate aldolase 2)
- atp-6
- brp-1 (uncharacterized protein)
- cal-5 (EF-hand domain-containing protein)
- ctc-1
- ctc-3
- eat-6 (Sodium/potassium-transporting ATPase subunit alpha)
- F40F8.1 (UMP-CMP kinase;UMP-CMP kinase 2)
- F44E2.4 (LDL receptor domain-containing protein)
- F46H5.3 (putative arginine kinase F46H5.3)
- gst-5 (glutathione transferase;putative glutathione S-transferase 5)
- K11H12.7 (Protein sleepless)
- M60.4 (MARVEL domain-containing protein)
- mfsc-1 (Major facilitator superfamily (MFS) profile domain-containing protein)
- ND1 (NADH dehydrogenase subunit 1)
- ND6 (NADH dehydrogenase subunit 6)
- nex-1 (Annexin)
- pmpl-1 (UPF0057 membrane protein F47B7.1)
- rfip-1 (FIP-RBD domain-containing protein)
- rrn-3.56 (rRNA)
- spig-1 (DUF4473 domain-containing protein)
- srlf-1 (SXP/RAL-2 family protein Ani s 5-like cation-binding domain-containing protein)
- T19B10.2 (DUF19 domain-containing protein)
- tbb-2 (Tubulin beta-2 chain)
- ttr-15 (Transthyretin-like protein 15)
- vha-10 (putative V-type proton ATPase subunit G)
- vha-13 (V-type proton ATPase catalytic subunit A)
- Y105E8A.13 (CSN8_PSD8_EIF3K domain-containing protein;Terminase small subunit)
- Y39G8B.1 (NADP-dependent oxidoreductase domain-containing protein)
- Y69H2.3 (Follistatin-like domain-containing protein;TIL domain-containing protein)

Genes expressed here: enriched, WBPaper00061651; WBPaper00065841 (36):
- B0252.3 (Major facilitator superfamily (MFS) profile domain-containing protein;Putative transporter B0252.3)
- BE10.4 (DUF148 domain-containing protein)
- C06E7.2 (uncharacterized protein)
- C09D4.1 (putative MFS-type transporter C09D4.1)
- C35C5.9 (Group-specific protein)
- C45G7.13 (Ankyrin repeat protein)
- cyp-33A1 (CYtochrome P450 family)
- dhsl-4 (DeHydrogenases, Short chain)
- dur-1 (Dauer Up-Regulated)
- F14F9.8 (FIP (Fungus-Induced Protein) Related)
- F25D1.5 (DeHydrogenases, Short chain)
- F56A4.3 (GST N-terminal domain-containing protein)
- F59B1.8 (CHK kinase-like domain-containing protein)
- faxc-1 (Failed AXon Connections homolog;GST N-terminal domain-containing protein)
- gegf-1 (EGF-like domain-containing protein)
- gst-28 (glutathione transferase)
- gst-33 (glutathione transferase)
- hprt-1 (Hypoxanthine phosphoribosyltransferase)
- nlp-16 (Histidine-rich glycoprotein-like)
- pnp-1 (Purine nucleoside phosphorylase)
- R01H10.4 (uncharacterized protein)
- R05A10.2 (Secreted phosphoprotein 1)
- R09E12.9 (DUF4440 domain-containing protein)
- T04F3.1 (Aminotransferase class I/classII large domain-containing protein)
- T05A7.7 (EB domain-containing protein)
- T16H12.9 (uncharacterized protein)
- timp-1 (NTR domain-containing protein)
- ttr-18 (Transthyretin-like family protein)
- ttr-51 (Transthyretin-like family protein)
- txt-17 (transcellular chaperone signaling (x)cross tissue)
- vab-3 (Paired box protein 6 homolog)
- Y105C5B.5 (DUF4440 domain-containing protein)
- Y10G11A.1 (5'-nucleotidase)
- zipt-2.1 (Zinc transporter ZIP3)
- ZK1320.9 (Acetyl-CoA hydrolase)
- ZK856.7 (uncharacterized protein)

Genes expressed here: enriched, WBPaper00065841 (96):
aqp-11, axl-1, B0285.6, C01C4.2, C03G6.17, C08F11.1, C18B10.6, C25E10.4, C25E10.5, C32D5.7, C42D8.1, C48B6.9, C55A1.6, ceh-43, cest-33, cest-34, chil-2, cyp-25A3, cyp-33C2, cyp-33C4, cyp-34A5, cyp-34A8, dhs-19, exc-15, F10E9.12,
F17H10.2, F19C6.4, F21D9.4, F22B8.7, F23F1.4, F23F1.6, F31D4.5, F46C8.1, fbxa-193, fmo-5, fshr-1, gcp-2.3, grh-1, gst-32, gst-36, ham-2, hex-2, K11G9.5, kin-9, lact-8, lpr-7, mfsd-13.2, nhr-107, nhr-5, nhr-7,
nstp-2, nta-1, pitr-3, pqn-16, R05D7.7, R07B7.10, R10D12.1, sbsp-1, scav-5, scl-10, smrn-1, soc-3, spig-10, spp-31, srbc-15, srh-296, srr-1, sru-12, swt-1, T03F6.3, T03F7.7, T05A7.1, T07D10.10, T10B5.2, T20B3.1,
T21D12.7, T25B9.12, ttr-26, ttr-45, twk-1, ugt-12, ugt-28, ugt-37, ugt-45, ugt-49, ugt-55, W05F2.7, xdh-1, Y113G7B.15, Y18H1A.15, Y24F12A.3, Y26E6A.3, Y57G7A.1, Y73C8B.1, ZK563.2, ZK669.5
